COPI-coated vesicle
Macaca mulatta, Gene Ontology annotations

A vesicle with a coat formed of the COPI coat complex proteins. COPI-coated vesicles are found associated with Golgi membranes at steady state, are involved in Golgi to endoplasmic reticulum (retrograde) vesicle transport, and possibly also in intra-Golgi transport.

Identifier: GO:0030137
Parent terms: is a Golgi-associated vesicle; is a coated vesicle
Child terms with annotated genes: COPI-coated vesicle membrane (19)
Aspect: cellular component
Evidence codes: IBA biological aspect of ancestor; IEA electronic annotation

Genes annotated directly (1):
- TMED10 (transmembrane p24 trafficking protein 10): is active in, IBA

Genes annotated directly: located in, IEA (9):
ARCN1, CIDEB, COPA, COPB1, COPE, COPG2, PACS1, PACSIN1, VMA22

Further genes annotated to more specific terms (14):
- DIPK2A (divergent protein kinase domain 2A)
- SCYL1 (SCY1 like pseudokinase 1)
- COPZ1 (COPI coat complex subunit zeta 1)
- COPB2 (COPI coat complex subunit beta 2)
- TMED7 (transmembrane p24 trafficking protein 7)
- KDELR1 (KDEL endoplasmic reticulum protein retention receptor 1)
- COPZ2 (COPI coat complex subunit zeta 2)
- VMA12 (vacuolar ATPase assembly factor VMA12)
- KDELR2 (KDEL endoplasmic reticulum protein retention receptor 2)
- A0A5F7ZKL9
- TICAM2 (TIR domain containing adaptor molecule 2)
- TMED3 (transmembrane p24 trafficking protein 3)
- COPG1 (COPI coat complex subunit gamma 1)
- KDELR3 (KDEL endoplasmic reticulum protein retention receptor 3)
